Organism: Candida tropicalis MYA-3404
Source: Gene Ontology annotations
Aspect: molecular function
Evidence codes: IEA electronic annotation

Genes annotated directly: enables, IEA (4):
- CTRG_02213 (ribonuclease H family protein)
- CTRG_02214 (ribonuclease H family protein)
- CTRG_05752 (ribonuclease H family protein)
- RNH35 (ribonuclease H2 catalytic subunit)

GO term: RNA-DNA hybrid ribonuclease activity
Catalysis of the endonucleolytic cleavage of RNA in RNA-DNA hybrids to 5'-phosphomonoesters.
Identifier: GO:0004523
Synonyms: calf thymus ribonuclease H activity; ribonuclease H activity; RNase H activity
Parent terms: is a RNA endonuclease activity producing 5'-phosphomonoesters, hydrolytic mechanism
